Organism: Homo sapiens
Source: ChEA3 tissue library, liver
Content: genes co-expressed with the factor in samples of this tissue

Co-expressed genes (300):
PRLR, RP11-557C9.1, GPR139, CST9, CTD-2008P7.6, NKAIN1, RP11-575N15.1, PXDNL, BRIX1P1, SDK2, TBC1D9, TNRC18P1, PGR, ESR1, RP11-88E18.1, ERBB4, BPTF, RP11-16O13.1, PRR12, ADCY1, TRPS1, RGS22, MRTFB, BCAS3, THSD4,
RP11-124L9.2, WASF5P, GATA3, HCAR1, CHCHD3P1, MED13, DACH1, HNRNPA1P14, ZNF107, REPS2, ZNF808, CTD-2046J7.1, NHLH2, PHF21B, ITIH6, TESMIN, HIVEP3, PRR36, RAD17P1, MED13L, HOXB13, NCKAP5, CASZ1, ZNF415P1, RIMS1,
GRAMD4P8, EVL, TEAD2, VWA2, ZNF610, CBX1P2, SRGAP1, SLC39A6, KMT2C, CELSR2, ZNF609, ARID1A, ELAPOR1, IRX5, RP11-486B10.4, TPSG1, SYMPK, USP17L19, CMYA5, BCL2, NFIC, SPEN, ARSG, ARHGAP32, BLTP1,
RP11-115D7.3, SARM1, RP11-1264N5.1, NAALADL2, SYCP2, GREB1L, CREBBP, PRKACB, ALMS1, MAGI3, ANKRD17, AC012513.4, ZNF138, NF1, ZNF83, MTND2P31, APPBP2, ARID2, SHROOM3, LATS1, ZNF680P1, ABO, PIK3R3, KB-1562D12.2, LPP,
BICRAL, RP11-376N17.4, ZC3H4, HIPK2, NUFIP2, RP11-497H16.5, ZNF473, TLK2, SHANK2, NCOA6, CH17-64J14.4, NOTCH2, SETD2, EP300, SIPA1L3, SHROOM2, ASXL2, PROB1, UBN2, ANKHD1-EIF4EBP3, NCOA2, CACNG4, ANKRD50, USF3, CTPS2,
GARIN3P1, SNRPGP4, SERTAD4, AL121578.5, SRCAP, ADGRV1, LRGUK, EXOC4, LDLRAD4, ARHGEF38, VPS13B, VPS13D, FOXA1, ZNF782, CHD6, ERC1, WNK1, RP11-274B21.1, ZNF736, GOLGB1, SRPK2, ZNF92, PREX1, PATJ, HTT,
HEATR6, MAPT, OR4C5, ZNF445, SETBP1, SUPT6H, AL050303.11, DDX3P1, SLC25A39P1, KMT2D, SNRNP70, DCDC2B, BAZ2A, CLOCK, ARHGEF34P, COL27A1, SPDYE3, RREB1, PHC3, NSD1, MYB, ASH1L, RERE, MARF1, CELSR1,
FRYL, TMEM268, AKAP9, GUCY1B2, KDM4B, BRWD1, NFAT5, ZNF652, TANC2, ZNF528, ZFHX2, ZNF507, ZNF91, FAM222B, PCDHGA5, KAT6B, ATF7IP, NEDD4, RP11-589F5.4, KIF1B, MAST4, ZNF318, ASTN2, ATXN1L, MTND1P32,
RP11-124L9.1, ABHD2, RP11-269G24.8, FRK, MECP2, ZNF264, CRACR2A, QSER1, NIPBL, GUSBP3, PCDHGB9P, SPDYE16, BLTP2, SHPRH, SPG11, GSE1, IGF1R, MTCL2, TRRAP, SULT1B1, SLC4A7, RPS20P15, MIPOL1, KIAA1958, RABEP1,
AC004813.1, FOXK1, APBB2, DISP3, RP11-98J23.1, MYO6, SLC2A3P2, ZMYND8, CDKL5, FYCO1, WDFY3, SLC25A23, SYAP1, ERBB3, SYTL2, MAGI1, PRR14L, PBX1, ZNF525, PPM1D, MAST2, TULP4, INPP4B, POTEI, CDK13,
MBTPS1, SPECC1L, PSMD10P1, FTH1P2, BAZ2B, LLNLR-304A6.2, FRS2, CACNA2D2, TTC6, ARFGEF1, TMEM212, KLF8, TCF20, PHACTR4, UBE4B, MTND2P26, TBC1D8B, TET2, RP11-504G3.4, ZNF701, AGAP1, CNNM4, GON4L, RP11-216M21.1, SPATA31G1,
KIF16B, RBM33, SLC35E2B, CTB-179I1.2, SPDEF, KCTD15, TXLNG, FSIP1, CCDC125, ATXN2, PCDHGA9, VAV3, CNOT3, INPP5J, SYT2, ZNF587B, MAVS, DNAI1, RC3H1, GATAD2B, HNRNPH1P1, TAB2, BRAF, ZNF611, BRWD3

Transcription factor: ARHGAP35 (Rho GTPase activating protein 35)
